Organism: Homo sapiens
Source: Probes & Drugs

Targets (6):
- MST1R (macrophage stimulating 1 receptor): biochemical pActivity 7.73
- PDGFRA (platelet derived growth factor receptor alpha): biochemical pActivity 6.41
- KDR (kinase insert domain receptor): biochemical pActivity 6.16
- FLT3 (fms related receptor tyrosine kinase 3): biochemical pActivity 6.42
- KIT (KIT proto-oncogene, receptor tyrosine kinase): biochemical pActivity 6.64
- MET (MET proto-oncogene, receptor tyrosine kinase): biochemical pActivity 8.85

Compound: PD081345
